glutathione synthase activity
Aspergillus nidulans FGSC A4, Gene Ontology annotations

Catalysis of the reaction: L-gamma-glutamyl-L-cysteine + ATP + glycine = ADP + glutathione + 2 H+ + phosphate.

Identifier: GO:0004363
Parent terms: is a acid-amino acid ligase activity; is a non-ribosomal peptide synthetase activity
Aspect: molecular function
Evidence codes: IBA biological aspect of ancestor; IEA electronic annotation

Genes annotated directly (1):
- ANIA_10284 (glutathione synthase): enables, IBA; IEA
